Organism: Homo sapiens
Source: miEAA, miRTarBase mature

microRNAs (4):
hsa-miR-192-5p hsa-miR-197-3p hsa-miR-335-5p hsa-miR-124-3p

microRNA set: ABCC3
